Organism: Homo sapiens
Source: Harmonizome dataset DISEASES Text-mining Gene-Disease Association Evidence Scores 2025
Set type: disease
Association: gene-disease associations from automated text-mining of biomedical literature
Measurement: association by text-mining

Genes (12):
- CD180 (CD180 molecule)
- LY86 (lymphocyte antigen 86)
- PELI3 (pellino E3 ubiquitin protein ligase family member 3)
- PELI2 (pellino E3 ubiquitin protein ligase family member 2)
- PPBP (pro-platelet basic protein)
- PTPRN (protein tyrosine phosphatase receptor type N)
- LBR (lamin B receptor)
- CRP (C-reactive protein)
- PLEK (pleckstrin)
- OXT (oxytocin/neurophysin I prepropeptide)
- OXA1L (OXA1L mitochondrial inner membrane insertase)
- UBAC1 (UBA domain containing 1)

Gene list: Parametritis
